Organism: Homo sapiens
Source: miEAA, GO Annotations indirect mature

microRNAs (2):
- hsa-miR-124-3p
- hsa-miR-96-5p

microRNA set: meiotic DNA repair synthesis (GO:0000711)
